Disease: Three M Syndrome 2
Species: Homo sapiens
Database: Rat Genome Database disease ontology annotations
Description: 3M syndrome-2 (3M2) is characterized by low birth weight and short stature, relative macrocephaly, lumbar hyperlordosis, and prominent heels. Dysmorphic facial features include triangular face with frontal bossing and midface hypoplasia, anteverted nares with fleshy nasal tip, and full fleshy lips. 3M2 is caused by homozygous or compound heterozygous mutation in the OBSL1 gene on chromosome 2q35. (OMIM)
Identifier: DOID:9006598
Synonyms: 3M2; 3M SYNDROME 2; OBSL1-RELATED CONDITION; OBSL1-RELATED DISORDERS
Parent terms: is a 3-M syndrome
Evidence codes: EXP inferred from experiment; IAGP association of genotype and phenotype

Genes annotated directly (1):
- OBSL1 (obscurin like cytoskeletal adaptor 1): EXP from CTD; IAGP from ClinVar; IAGP from OMIM; 5 more
